# bitter tastant response variant

Organism: Caenorhabditis elegans
Source: WormBase phenotype annotations

Animals are not repelled by bitter tastants such as quinine, primaquine quinacrine etc., to the same extent as control animals.

Genes whose perturbation gives this phenotype (3):
- egl-4 (cGMP-dependent protein kinase;cGMP-dependent protein kinase egl-4): (allele) WBPaper00043948
- grk-2 (G protein-coupled receptor kinase 2): (allele) WBPaper00035961
- W02B3.8 (ncRNA): (allele) WBPaper00035961

Further genes annotated to more specific terms (9):
gcy-34 gcy-33 odr-1 rgs-3 rgs-2 nhr-27 heri-1 gcy-27 gpb-1

Identifier: WBPhenotype:0001939
Parent terms: is a aqueous negative chemotaxis variant
Child terms with annotated genes: quinine chemotaxis variant (12)
